Organism: Homo sapiens
Source: Enrichr library Rummagene signatures
Set type: gene sets mined from supplementary tables of open-access papers
Resource: https://rummagene.com/

Labelled down (937):
AAAS, AAR2, AARSD1, ABCC1, ACAA2, ACACA, ACD, ACIN1, ACP1, ACTL6B, ADAM22, ADD2, ADGRA3, ADGRL1, ADSL, ADSS2, AFG3L2, AGBL5, AHCY, AIMP2, AKAP1, AKT3, ALDH18A1, ALK, ALMS1,
AMMECR1, ANAPC1, ANKLE2, ANP32A, ANP32B, ANP32CP, APBA2, APC2, APEX1, ARFGAP1, ARMC6, ASNSD1, ASPHD1, ASPM, ATAD2B, ATIC, ATP13A1, ATP5F1A, ATP5F1B, ATP5F1D, ATP5MC2, ATP5MC3, ATP5PO, ATP8A1, AURKA,
AURKB, AUTS2, B4GALT3, BAG6, BAZ1A, BAZ1B, BCCIP, BCL11A, BCL7A, BCLAF1, BCOR, BID, BIRC5, BMS1, BOP1, BRCA1, BRD1, BRD8, BRD9, BUB1B, BUB3, BZW2, C1QBP, CACFD1, CAD,
CAMKV, CAMSAP1, CASC3, CASP3, CBR4, CBX1, CBX8, CCDC28B, CCNA2, CCNB1, CCNB1IP1, CCNB2, CCNF, CCNI, CCNJ, CCNT2, CCT2, CCT3, CCT4, CCT5, CCT6A, CCT7, CCT8, CD24, CD320,
CDC123, CDC25A, CDC25B, CDC45, CDC7, CDCA4, CDH2, CDK12, CDK4, CDK5RAP1, CDK5RAP3, CDKN3, CEBPZ, CELF1, CENPA, CENPF, CENPU, CEP135, CEP192, CEP57, CEP68, CERS6, CHAF1A, CHCHD2, CHCHD2P9,
CHCHD3, CHD1L, CHFR, CHGA, CHTOP, CIAPIN1, CIB2, CKAP2, CKS1B, CKS2, CLPP, CNNM3, CNOT6, CNOT7, COA3, COASY, COCH, COIL, COPS3, COPS4, COQ8A, COX10, COX7A2L, CPSF1, CPSF4,
CPSF6, CRIPT, CRMP1, CRNKL1, CS, CSE1L, CSNK1E, CSNK2A2, CSTF2, CTPS1, CUL7, CUTA, CUX2, CXADR, CXXC1, CXXC4, CYBC1, CYC1, DAPK1, DARS1, DAXX, DBF4, DBH, DBN1, DCHS1,
DCLRE1C, DCP2, DCTPP1, DCUN1D2, DCX, DDX10, DDX11, DDX11L8, DDX12P, DDX23, DDX25, DDX39A, DDX46, DDX47, DDX49, DDX52, DDX54, DDX56, DGCR8, DGUOK, DHFR, DHFR2, DHPS, DHX15, DHX30,
DHX40, DHX57, DHX9, DIABLO, DIDO1, DKC1, DLGAP5, DLL3, DMAC2, DNAAF2, DNAAF5, DND1, DNMT1, DNMT3B, DOK4, DOP1A, DPH5, DPYSL4, DROSHA, DSCC1, DTL, DUSP12, DUT, DXO, DYNLT1,
DYRK2, E2F1, E2F3, ECSIT, ECT2, EEF1B2, EHMT2, EI24, EIF2B1, EIF2B5, EIF3A, EIF3B, EIF3E, EIF3L, EIF4EBP1, EIPR1, ELK1, ELOB, ELP1, ENAH, ENOX1, EPN2, ERAL1, ERCC3, EVL,
EWSR1, EXO1, EXOSC4, EXOSC7, EXOSC9, EZH2, FAAP100, FABP6, FAM168B, FAM193A, FAM216A, FAM222B, FAM32A, FAM89B, FANCI, FARP1, FARSA, FASTKD3, FBL, FBXO41, FBXO5, FEN1, FGD1, FGF13, FKBP4,
FLAD1, FNBP1L, FOXM1, FRAT1, FRG1, FSCN1, FSD1, FUBP1, FUT9, GAB2, GAB4, GATA3, GCN1, GDAP1L1, GEMIN4, GGA1, GGCT, GGH, GID8, GINS1, GINS2, GIT1, GMNN, GNL3, GOT2,
GPATCH8, GPN1, GPR19, GPX7, GRK6, GRSF1, GTF2F1, GTF2F2, GTF2IRD1, GTF3C2, GTF3C3, GTPBP2, GTPBP4, H1-10, H2AC25, H2AZ1, HACL2, HADHA, HAUS3, HCFC1, HDAC2, HDAC6, HDGF, HDHD5, HERC2,
HIF1AN, HIGD2A, HIGD2B, HINT1, HIP1R, HLTF, HMGA1, HMGB2, HMGB3, HMGN1, HMGXB4, HNRNPA1, HNRNPA1L2, HNRNPA1L3, HNRNPA3, HNRNPAB, HNRNPC, HNRNPCL1, HNRNPCL2, HNRNPCL4, HNRNPD, HNRNPDL, HNRNPM, HNRNPR, HNRNPUL1,
HOXD3, HOXD4, HOXD9, HPS4, HSF2, HSPBP1, HSPD1, HTATSF1, IARS1, ICE2, IDH2, IDH3B, IGF2BP3, IGSF3, ILF2, ILF3, IMMT, IMPDH2, ING4, INTS1, INTS13, IP6K1, IPO4, IPO5, ISL1,
ITPA, JADE3, JPT1, JRK, KARS1, KATNB1, KCNN2, KDM1A, KDM4B, KDM5B, KEAP1, KHDRBS1, KIF11, KIF14, KIF15, KIF18B, KIF20A, KIF22, KIF4A, KIF4B, KLHL23, KNTC1, KPNB1, LAPTM4B, LARS2,
LAS1L, LBR, LCMT1, LDAH, LDHB, LIG1, LIG3, LIMD2, LMNB1, LMNB2, LONP1, LRPPRC, LRRC49, LRRC61, LSM2, LSM3, LSM4, LSM5, LSM7, LUC7L, LUC7L3, LYRM4, MAB21L2, MACROH2A2, MAD2L1,
MAEA, MANF, MAPK6, MAPK8IP2, MAPKAPK5, MARK3, MATR3, MAZ, MBD3, MCCC1, MCM2, MCM3, MCM4, MCM5, MCM6, MCM7, MDN1, MED24, MELK, MEMO1, METAP2, METTL9, MFAP1, MGA, MICAL1,
MIEF1, MIS18A, MLH1, MLXIP, MORC2, MOSPD3, MPHOSPH9, MPPED2, MPST, MRM2, MRPL15, MRPL2, MRPL3, MRPL48, MRPL9, MRPS11, MRPS2, MRPS34, MRPS35, MRS2, MSANTD3-TMEFF1, MSH6, MTA1, MTHFD1, MTHFD2,
MTMR2, MTPAP, MTREX, MTX2, MXD3, MYBL2, MYL6B, MZF1, MZT2A, MZT2B, NAA15, NAA16, NAP1L1, NARF, NARS2, NASP, NAT9, NCAPD3, NCAPG, NCAPG2, NCAPH, NDC80, NDUFAB1, NDUFB11, NDUFS2,
NDUFS6, NEK2, NELFA, NELFCD, NELFE, NELL2, NEMP1, NETO2, NEURL1, NF2, NHP2, NIF3L1, NIPSNAP1, NKAIN1, NKAPD1, NKIRAS2, NME4, NNT, NOC2L, NOL11, NOL4, NOLC1, NONO, NOP14, NOP56,
NOS1AP, NOSIP, NOVA2, NR2F6, NREP, NSD1, NSD2, NSMF, NSUN5, NSUN5P2, NSUN6, NT5DC2, NUBP2, NUCLEOLIN, NUDT10, NUDT11, NUDT15, NUDT9, NUP107, NUP133, NUP205, NUP54, NUP62, NUP85, NUP88,
NUP93, NUSAP1, OBI1, ODC1, OLA1, ORC4, P3H4, PA2G4, PABPN1, PAFAH1B3, PAGR1, PAICS, PAIP1, PAK5, PARP1, PARP2, PARP6, PASK, PATZ1, PAXIP1, PBK, PCDHB13, PCDHB8, PCGF2, PCGF3,
PCLAF, PCNA, PCNT, PCNX2, PDCD11, PDCD5, PDS5A, PES1, PFAS, PFDN4, PFKM, PGD, PGLS, PHB2, PHF21A, PHGDH, PHKA2, PHOX2A, PHOX2B, PHTF2, PIMREG, PISD, PKMYT1, PKNOX1, PLAA,
PLCB4, PLCG1, PLK4, PMF1, PMF1-BGLAP, PMPCB, PMS1, PNN, POGLUT2, POLD1, POLD2, POLD3, POLDIP3, POLE, POLG2, POLR1D, POLR2B, POLR2F, POLR2I, POLR3K, POP7, PPA1, PPAT, PPM1G, PPP1R14B,
PQBP1, PRC1, PRDX2, PRELID3B, PRIM1, PRIM2, PRMT1, PRPF3, PRPF31, PRPF6, PRPF8, PRPSAP2, PRR3, PSMB1, PSMC3IP, PSMD3, PSRC1, PTGES3, PTGES3L-AARSD1, PTMA, PTMS, PTOV1, PTPN4, PUM2, PUS3,
PWP1, PXMP2, PYCR1, R3HCC1, R3HDM1, RAB33A, RACGAP1, RACK1, RAD51, RAD51AP1, RAD51C, RAE1, RAF1, RAN, RANBP1, RANBP17, RBBP8, RBFOX2, RBM10, RBM14, RBM14-RBM4, RBM22, RBM4, RBMX, REC8,
RECQL4, REPIN1, REV3L, RFC1, RFC3, RFC4, RFC5, RGS17, RHBDD3, RHOT1, RNASEH2A, RNF44, RNPS1, RPIA, RPL18, RPL19, RPL24, RPL27, RPL31, RPL36, RPL4, RPL6, RPL7A, RPL8, RPLP0,
RPLP0P6, RPLP2, RPS15, RPS21, RPS5, RPS7, RPS9, RRM1, RRM2, RRP1, RRP1B, RRP9, RTCB, RUVBL1, RUVBL2, SAE1, SAFB, SAMM50, SAP130, SARM1, SART3, SCAP, SEC63, SEMA3F, SEPHS1,
SET, SETBP1, SETD2, SETDB1, SETMAR, SETSIP, SF3B3, SFXN1, SHMT2, SIAH1, SINHCAF, SKP2, SLC16A1, SLC19A1, SLC25A17, SLC25A5, SLC30A9, SLC35B1, SLC38A1, SLC39A6, SLC5A6, SLC6A15, SLC6A2, SLC75A1, SLIT1,
SMARCA4, SMARCB1, SMARCC1, SMARCD1, SMARCE1, SMC1A, SMG5, SMIM7, SMIM8, SMS, SMURF2, SMYD3, SND1, SNF8, SNRNP200, SNRNP35, SNRPA, SNRPA1, SNRPB, SNRPB2, SNRPC, SNRPD1, SNRPD2, SNRPE, SNRPF,
SNRPG, SNRPGP15, SOX11, SOX12, SOX4, SPAG5, SPAST, SRPK1, SRRT, SRSF1, SRSF2, SRSF3, SRSF6, SRSF7, SRSF9, SSB, SSBP1, SSR2, SSRP1, ST13, ST13P4, ST13P5, STAC, SUCLG1, SUGP1,
SUMO1, SUMO2, SUPT16H, SUPV3L1, SYNCRIP, TACC3, TASOR2, TATDN2, TBC1D30, TBCD, TBP, TBPL1, TBX2, TCERG1, TCF3, TCOF1, TCP1, TDG, TENT4A, TEX10, THOC5, THUMPD2, TIA1, TIMCC, TIMELESS,
TIMM13, TIMM44, TMEFF1, TMEM132A, TMEM161A, TMEM97, TNPO1, TOMM20, TOMM22, TOP2A, TOP2B, TOP3A, TOPBP1, TPRKB, TPTEP2-CSNK1E, TPX2, TRA2B, TRAFD1, TRAP1, TRIM24, TRIM28, TRIM52, TRIP13, TRMT1, TRMT11,
TRO, TROAP, TSFM, TSPOAP1, TSR1, TTC3, TTI1, TTK, TTLL12, TUBB, TUBGCP4, TUFM, TUG1, TULP4, TYMS, U2SURP, UBA52, UBE2C, UBE2O, UBE3A, UBN1, UCK2, UCKL1, ULK1, UMPS,
UNG, UPF3A, UPF3B, UQCRC1, URI1, USP3, USP34, USP7, USPL1, UTP14A, UTP14C, UTP18, UTP6, VARS1, VPS16, VPS72, WASF1, WDR12, WDR3, WDR46, WDR6, WDR77, WDR83OS, WIZ, WRAP53,
XPO1, XRCC1, XRCC6, YARS2, YEATS2, YEATS4, ZBED4, ZBED5, ZBTB5, ZC3H14, ZCCHC14, ZDHHC11, ZDHHC11B, ZDHHC3, ZFP30, ZKSCAN7, ZNF112, ZNF146, ZNF184, ZNF212, ZNF248, ZNF266, ZNF281, ZNF292, ZNF3,
ZNF318, ZNF512B, ZNF561, ZNF562, ZNF606, ZNF629, ZNF692, ZNF711, ZNF768, ZNF852, ZNHIT3, ZWINT

Set: PMC3766266-1476-4598-12-70-S2.xlsx-McArdleWilzén 34 Down-Gene ID
Study: PMC3766266
